oxidative stress resistance: absent (peroxide)
Saccharomyces cerevisiae S288C, Saccharomyces Genome Database phenotype annotations

Parent terms: is a oxidative stress resistance: absent

Genes whose perturbation gives this phenotype (1):
- FLO1 (flocculin FLO1): null, classical genetics PMID:19013280
